regulation of transcription by glucose
Homo sapiens, miEAA, miRPathDB GO Biological process mature

microRNAs (1):
hsa-miR-200a-3p
